EEF1D
Homo sapiens, miEAA, NPInter mature

microRNAs (54):
hsa-miR-665, hsa-miR-3126-3p, hsa-miR-338-3p, hsa-miR-874-3p, hsa-miR-4429, hsa-miR-302d-3p, hsa-miR-590-3p, hsa-miR-186-3p, hsa-miR-455-3p, hsa-miR-218-1-3p, hsa-miR-320d, hsa-miR-497-3p, hsa-miR-138-2-3p, hsa-miR-490-3p, hsa-miR-370-3p, hsa-miR-200a-5p, hsa-miR-424-5p, hsa-miR-7-2-3p, hsa-miR-143-3p, hsa-miR-320b, hsa-miR-18a-3p, hsa-miR-485-3p, hsa-miR-877-3p, hsa-miR-18b-5p, hsa-miR-195-3p,
hsa-miR-320c, hsa-miR-216a-3p, hsa-miR-93-3p, hsa-miR-149-3p, hsa-miR-1197, hsa-miR-503-3p, hsa-miR-760, hsa-miR-103a-2-5p, hsa-miR-708-3p, hsa-miR-141-3p, hsa-miR-6088, hsa-miR-4770, hsa-miR-6835-3p, hsa-miR-542-3p, hsa-miR-16-1-3p, hsa-miR-22-3p, hsa-miR-1207-3p, hsa-miR-302b-3p, hsa-miR-154-3p, hsa-miR-19b-1-5p, hsa-miR-330-3p, hsa-miR-423-5p, hsa-miR-429, hsa-miR-15b-5p, hsa-miR-28-3p,
hsa-miR-6884-5p, hsa-miR-3139, hsa-miR-4264, hsa-miR-4735-5p
